LATS1 (large tumor suppressor kinase 1)
Homo sapiens, KEA3, BioGRID 2021 library

Content: binding partners from BioGRID

Interacting proteins (119):
AJUBA ALPP AMOT AMOTL1 ANAPC1 APP ARPC3 ASS1 AURKB CAV1 CBY2 CCP110 CDC26 CDK1 CDK2 CEP131 CEP152 CEP192 CEP76 CGN CNTROB CRABP2 CUL4A DCUN1D1 DNAJC11
EIF4EBP1 ENTR1 ESR1 FOXL2 FSD2 GOLGA2 HSP90AB1 HTRA2 ITCH KATNA1 KIAA1549 KIRREL1 KRT31 LATS1 LATS2 LDOC1 LIMD1 LIMK1 LMO3 LRRK2 LZTS2 MAGI1 MAGI3 MAST2 MDM2
MOAP1 MOB1A MOB1B MOB3A MOB3B MOB3C MOB4 MYC NEDD4 NF2 NIN NINL NPHP4 NUAK1 NUAK2 OFD1 OSTF1 PABPN1 PALS1 PARD3 PATJ PJA2 PKP4 PLEKHA4 PLK1
PMEPA1 PPM1F PPP1CA PPP1CC PPP1R11 PPP1R12A PPP1R13B PPP6R3 PSME3 PTEN PTPN13 PTPN14 RAB35 RAC1 RAF1 RASSF1 S100A1 SAV1 SEC16A SIPA1L2 SMURF1 SMURF2 SRC SSX2IP STK3
TAFAZZIN TFIP11 TJP2 TNFAIP8 TRAF1 UBE2I UBQLN2 USP9X VIRMA WTIP WWC1 WWC2 WWC3 WWOX WWP1 WWTR1 XIAP YAP1 ZYX
